Organism: Homo sapiens
Source: Enrichr library COMPARTMENTS Curated 2025
Set type: proteins located in a subcellular compartment
Resource: https://compartments.jensenlab.org/Search

Genes (47):
LSM10, HINFP, SNRPC, OIP5, SRRM2, SMN1, ICE2, ANKS1B, TOE1, VRK1, ZNF473, AK6, LSG1, NOP58, NOP10, USH1G, FBLL1, GEMIN4, HABP4, FBL, DKC1, EFTUD2, PRPF4, PRPF31, CDK2,
ELL, NHP2, ISG20, PRPF3, GAR1, NPAT, ZPR1, U2AF1, FMR1, TRIM22, COIL, SART1, ZC3H8, ICE1, USPL1, SMN2, RDM1, WRAP53, HNRNPA2B1, XPO1, ANGEL2, SART3

Gene list: CAJAL BODY
